Transcription factor: PPARD (peroxisome proliferator activated receptor delta)
Species: Homo sapiens
Database: ChEA3 tissue library, innate immunity
Content: genes co-expressed with the factor in samples of this tissue

Co-expressed genes (300):
ITGA5, VASP, VPS37C, ZNF697, SACK1H, ARHGEF2, ADGRE2, SZRD1, BMP1, CHST11, UBE2Q1, ZNF513, SRF, BCL6, SLC43A3, TGFB1, SLC39A13, NUMB, NACC1, APOC4-APOC2, AP3D1, MMP14, BCL2L2, PACSIN2, E2F4,
BCL7B, ANPEP, SLC17A7, RGS16, RHBDF2, FMNL3, ZSWIM4, DOT1L, ASAP1, TMEM214, NDRG1, PRKCD, CES2, ARAP3, RFX8, UXS1, SH3BP2, ZDHHC5, MFSD2A, LIMK1, NIBAN2, SMAP2, RAC2, DUSP7, ADARB1,
IL1B, CD276, PRCC, DOCK5, PTPN12, STAC2, AMPD3, SLC9A1, GSK3A, BRPF1, CPNE2, CDC37, S100A11, HMGA1, DNAJB5, SPOCD1, SLC39A14, FERMT3, RUNX1, CEBPB, MLXIPL, RPS6KA1, MTND2P28, PLAUR, HMGXB3,
STK10, PRAME, MYEOV, HBEGF, MED15, HSD3BP5, USB1, MSRA, SNX9, FIZ1, SIRPA, MTF1, USP2, GNA15, TJAP1, ITGAX, GMIP, LRP10, ZNF646, ATP1A1, ZNF804A, FOXL2, RTL3, RP11-347H15.1, PCDHGA11,
ABCC1, ALCAM, KIFC3, RUSC2, CDC42SE1, EFHD2, DNAJB12, TLN1, SPI1, PRR32, PPP1R18, SCYL1, DDA1, SELENON, VAV1, ITPRIP, SLC4A2, SBNO2, ATOSB, TBKBP1, WBP2, SUN2, TBC1D10B, SCARF1, YRDC,
RHBDF1, TSPAN17, HDAC7, SUSD6, YBX3, HGS, CANT1, NBPF4, INAVA, ATF6B, KNOP1P1, SP9, FANCE, RAB13, MSC, SH2B2, MAP3K11, FBRS, ZNF335, EMP1, PNP, LRCH1, SPATA31F3, HIVEP3, PPP1R12C,
UPP1, DUSP14, SAMD4B, KCNC3, BTG2, PHRF1, VAC14, ZBTB22, TNS3, RING1, KCNN4, GNRHR2P1, ZYX, NKX6-1, PEDS1, POU2F2, PNKD, ACTN1, SYVN1, ZNF385A, ITGB2, IL4R, CC2D1B, PDE4A, MT-CO2,
SDC2, CTD-3214H19.4, ABL2, ANGPTL6, APOBR, DESI1, TDO2, RAB1B, TFE3, RP11-486B10.4, MAFK, MYO1E, LASP1, SCAF1, DOK3, MAP7, MICAL2, PLIN3, RPRD1B, OLR1, MAPK13, ZNF787, PSD4, MMP8, ICAM5,
CASS4, HM13, PTPN7, ULBP2, ARL8A, PLK3, RHOC, TRAPPC14, MLLT6, CFAP58, HMGA1P1, TNFSF14, P4HB, DUSP6, PDLIM7, APOC2, ELL2, OCSTAMP, BAG6, RP3-342P20.2, C3, MAP1S, HSF1, IFNGR2, GIPC3,
TOR4A, RASAL2, MLX, HPCAL1, ACSL4, PPIF, TBL2, PIP5K1C, FCRLB, NEK6, UBAP1, STX1A, METTL1, NOMO2, PCSK6, SUPT6H, CD82, TIGD6, BCL3, BAG3, BET1L, RXRB, ZBTB47, ZBTB7B, SMG9,
PTGS1, CLK2, PDE1B, C2CD2L, GPR68, SRPRA, RAD23A, BARX1, UCN2, ZNF384, AP5B1, KLF9, CACNA2D4, NPLOC4, SLC52A2, WDR1, KRT78, ZNF598, STEAP1, SPA17, TCIRG1, TMEM185B, ANKLE2, MRAS, UBALD1,
TRPA1, DLX3, SYNJ2, TNIP1, SDF4, TOM1, SLCO4A1, PXN, TGM3, SLAMF8, SMOX, DHX34, LDLRAP1, NKIRAS2, ZC3H12A, CHST2, CAMTA2, TNFRSF1B, GPSM3, SLC39A7, R3HDM4, NFYC, AC004980.7, REXO1, TMT1B
